Pathway: heme biosynthesis from uroporphyrinogen-III I
Species: Mus musculus
Database: MouseCyc, ConsensusPathDB

Genes (4):
Cpox, Fech, Ppox, Urod
